Disease: autosomal recessive congenital ichthyosis 9
Species: Rattus norvegicus
Database: Rat Genome Database disease ontology annotations
Description: An autosomal recessive congenital ichthyosis characterized by fine erythrodermic scales, palmoplantar hyperlinearity, thick orthohyperkeratosis, hypergranulosis, moderate acanthosis and mild alopecia that has material basis in homozygous mutation in the CERS3 gene on chromosome 15q26.
Identifier: DOID:0060718
Synonyms: ARCI9
Parent terms: is a autosomal recessive congenital ichthyosis
Evidence codes: ISO sequence orthology

Genes annotated directly (1):
- Cers3 (ceramide synthase 3): ISO from OMIM; ISO from ClinVar PMID:25741868
